Disease: autosomal recessive nonsyndromic deafness 94
Species: Xenopus laevis
Database: Alliance of Genome Resources disease annotations
Description: An autosomal recessive nonsyndromic deafness characterized by prelingual profound sensorineural hearing loss that has material basis in homozygous or compound heterozygous mutation in the NARS2 gene on chromosome 11q14.1.
Identifier: DOID:0111641
Synonyms: autosomal recessive deafness 94; DFNB94; HEARING LOSS, AUTOSOMAL RECESSIVE 94
Parent terms: is a autosomal recessive nonsyndromic deafness
Evidence codes: IEA electronic annotation

Associated genes (2):
- nars2.L (asparaginyl-tRNA synthetase 2, mitochondrial L homeolog): implicated via orthology, IEA based on NARS2 (Hsa)
- nars2.S (asparaginyl-tRNA synthetase 2, mitochondrial S homeolog): implicated via orthology, IEA based on NARS2 (Hsa)
